Organism: Homo sapiens
Source: Harmonizome dataset GWASdb SNP-Phenotype Associations
Set type: phenotype
Association: gene-phenotype associations by manual GWAS curation
Measurement: genetic association by data aggregation from genome-wide association and other genetic association studies

Genes (27):
PSCA, LY6K, EYS, LOC100288181, LY6D, SDR9C7, JAZF1, TBC1D26, ATE1, SND1, ISM1, WDFY3, COL4A2, ARC, PEX5L, TLE4, PRMT7, SMAD1, NIPA1, RIMBP2, PCM1, DLGAP1, LOC643339, LOC100505498, DSCAM,
MTDH, MLLT3

Gene set: abnormality of the duodenum
An abnormality of the duodenum, i.e., the first section of the small intestine. (Human Phenotype Ontology, HP_0002246)
Link: http://jjwanglab.org/gwasdb/gwasdb2/gwasdb2/go_trait/HP:0002246
